microRNA set: neutrophil aggregation (GO:0070488)
Species: Homo sapiens
Database: miEAA, GO Annotations indirect mature

microRNAs (10):
- hsa-miR-125b-5p
- hsa-miR-4701-5p
- hsa-miR-588
- hsa-miR-98-5p
- hsa-miR-196a-5p
- hsa-miR-1204
- hsa-miR-132-5p
- hsa-miR-4679
- hsa-miR-4252
- hsa-miR-24-3p
